Set: PMC7683955-mmc3.csv--SARS 12 Up
Species: Homo sapiens
Database: Enrichr library Rummagene signatures
Study: PMC7683955
Set type: gene sets mined from supplementary tables of open-access papers
Resource: https://rummagene.com/

Labelled up (253):
ADM PIK3R3 TKT SALL4 SPAG8 ANKRD13B NR4A1 PRB1 PRB2 PCF11 CEP295 EPC1 IER2 SACK1D SOSTDC1 VAV3 ZCCHC17 ATG16L2 COL11A2 SHCBP1 KIF20A PRB3 ZNF428 TMCO4 CCL27
DNASE1L2 DNAI7 PLK1 WDR83 PAQR6 PLAT FADS2 MFNG NLRP7 LENG1 ASPM IL6 MMAB BCL3 GPAA1 KIF22 GABRE PMAIP1 IFIT1B ACIN1 IGLL1 XAF1 MIB2 SLC33A2 APBB3
CDK5RAP3 WNT3 SGK1 FRMD4B EME2 BCL2L10 RHOV ITGB1BP2 SPINK5 ZWILCH ZNF711 CXCL3 NUSAP1 PCDHGA3 JUN EDAR SUCLG2 VMO1 DUSP1 FGFR3 AMT GPR17 PILRB ENO3 CDKN3
ACSM3 BUB1 TGFBR3 LRRC56 BICDL2 CCNL1 IER3 HJURP PNPLA5 ZDHHC11B TRPV6 CCNL2 CCDC137 NFKBIZ TNFRSF25 SYT12 PLA2G4F INSIG1 L3MBTL1 HES1 KLF6 SHROOM1 PROC CARD9 IFNE
PABPC1L CA11 NADSYN1 TOP3B RAB24 RBM4 KAT6A FXYD2 CTSL FGD3 ZNF692 CYP1A1 CDC20 REC8 KNL1 IFIT1 PPP1R15A CTSV TNNI2 CHST4 CCS HACL2 ALOX5AP ZFP36 RECQL4
KCTD6 BARX2 ATP13A4 CENPA CENPT TRIM31 PLK4 KRT17 NRTN TGM1 RBFOX2 DEPDC1 MYL6B PPP1R12C GLYCTK KIF11 TPX2 HOXA5 ANLN ZBP1 MICALL2 RANBP17 ID1 HDAC10 GSC
NEK2 CCDC191 SLC5A1 IL33 CATSPER2 CELF6 SLC25A27 CAPN12 CHTF18 GDPD1 EDN1 NAPSA SHOX2 PRC1 MACF1 E4F1 VTCN1 ATF1 C8G BCL2L13 FOSB ADRA2C MYH3 BST2 SRSF5
PBK SLC25A21 RAD52 CXCL2 FBXO38 BAMBI EGR2 KRT15 TRIM21 PIF1 PYROXD2 CHRNA10 ACY1 FLRT3 XKRX APOC4 CCDC12 ISL1 AVIL DAPK2 TRIM50 PTX3 HR GTSE1 CSRNP1
MAP3K14 TTK SEC31B KIFC2 BUB1B SPAG5 RARRES2 ENTREP1 IRAK2 PLEKHH3 GAS2L3 TACC3 CCDC150 ZDHHC11 IGLL5 MGAM TRIM15 EGR1 ATXN2 LIF NPR2 NOXA1 KCNJ15 PRB4 ERCC5
NCAPD2 PRH1 TOB1 SLC23A3 CXCL1 CFP JUNB EGR4 TPCN2 ESRP1 FOS SLC9A2 HHEX NPNT KLF4 IFIT2 IFIT3 OASL PHYKPL DUSP6 FAM110C VEPH1 SEMA6A RASD1 PADI1
PRH2 FOXM1 NLRP2
